Organism: Homo sapiens
Source: ChEA3 tissue library, colon
Content: genes co-expressed with the factor in samples of this tissue

Co-expressed genes (300):
SYT4, POU3F2, ZIC1, PCDHA3, SOX2, HES5, TUBB2B, NCAM1, POU3F3, ROBO1, MAP6, NSG2, FGFBP3, GPM6B, NKAIN1, MEGF10, SCRT1, DCLK2, PHF21B, RP11-216N14.5, SOX3, GSTA4, CACNG7, CRMP1, TAGLN3,
DCX, TUBA1A, SCRT2, FNDC5, PAX3, PAX7, SLITRK1, GDF3, HOXC10, DCC, CELF3, TRAPPC13P1, TTYH1, SEPTIN3, TMSB15A, PTPRZ1, SLC32A1, ADGRA1, MYT1, SEMA5B, GPR173, FAM181A, CAMKV, SDK2, GSX2,
FZD10, RP3-403A15.5, GDAP1L1, CRABP1, NREP, RHBDL3, TCF12, SPSB4, FABP7, STMN4, ZIC4, CRB2, ROBO2, SLIT1, NUDT10, TMEM196, IRX1, GPR50, BTBD17, ELAVL3, UNCX, PRDM13, INA, IGLON5, GPC2,
SLC6A5, LRRC4B, PLPPR3, PPM1L, DMRTC1B, BSN, PLP1, MAP2, NEUROD4, P2RX3, CELSR2, NKAIN4, KLHDC8A, CNTN2, RABGAP1, ZIC3, SORCS3, PTF1A, IGFBPL1, GAD2, CDKN1C, MAGEL2, CCDC140, DPYSL4, DPYSL5,
SLC17A6, NHLH1, TFAP2B, PDZD4, LBX1, NUDT11, CRYGEP, IGDCC3, NCAN, ROBO3, GNG3, GAP43, MLLT11, SYT2, MAPK10, KIF5C, RCOR2, RHOT1, PAX6, DLL3, TKTL1, PCDHGB6, NAA30, GPC6, GNAZ,
SYT11, CRYGC, VANGL2, ZFR, TMEM151B, ST8SIA2, H2BC4, KIF1A, PCDHB3, ANOS1, MYCN, CCDC160, RARB, UBR3, RFX4, NEUROG1, CRYGFP, CHRNA4, RND2, NAP1L3, STMN2, ACTL6B, APC2, PBX3, H2BC13,
ASTN1, ELAVL4, PJA2, CNTFR, PCDH8, CCDC184, FAM131B, H2BC15, IRX3, ATP1A3, KCNH8, SALL2, BEX1, SCUBE2, NRXN3, WNT7A, RGMA, ARK2C, PNMA8A, WASF3, CRYGD, TUBB3, PNMA8B, BOC, NEUROG2,
TCEAL7, KIAA0408, LAMP5, APLP1, KIF5A, NMNAT3, SNAP25, C14orf132, NACAD, DYM, GRIA2, CTNND2, PIANP, ADCYAP1R1, MAGED4B, ZNF510, FIGN, EPHA3, PTN, CTPS2, TSHZ1, H4C3, PARD3B, STOX2, RAB3C,
FEZ1, MAGED1, GRIP1, ZNF423, MEX3A, NEXMIF, MSI1, H2BC6, LRRN1, HECTD2, BBS9, TNKS, PCDHGB4, CSPG5, ATP7A, POU4F1, EPHB1, ANKAR, TMEM35A, ANK2, KLHL13, NRXN1, SAMTOR, CLASP2, SLC9A6,
LRCH2, EFNB3, ARB2A, DISP3, NHLH2, HCFC2, SV2A, H2AC19, NPAS3, ATF2, ZNF658, DNAJB5, ABAT, KATNAL1, CILK1, DEPTOR, EFS, PCBP4, LANCL1, H2AC20, LRRC55, WNT7B, ARID4B, TMEM170B, FZD3,
SLC7A3, DTD2, DOP1A, AFF2, PJA1, LRIG1, STAU2, H4C8, XKR7, SLC25A4, DRD2, ISCA1, BBX, SYP, HOXB1, FAM168A, H2BC18, DPYSL3, GNG4, BARD1, MTCL3, ZNF451, RSBN1L, C6orf118, PAK3,
PDE5A, H2BC7, NBEA, LLGL1, CTNNA2, PLCB1, POMK, KRTAP10-7, HES6, SOX1, HACE1, ZNF148, MITF, LSAMP, ARHGAP36, CAPN7, AKAP6, ZNF232, CAB39L, ARMCX1, TCEAL3, RRAGB, MSANTD3-TMEFF1, H3C8, WDR41

Transcription factor: CSRNP3 (cysteine and serine rich nuclear protein 3)
